# LINC02645

Organism: Homo sapiens
Source: Enrichr library lncHUB lncRNA Co-Expression
Set type: genes whose expression correlates most with the named gene across public RNA-seq samples
Resource: https://amp.pharm.mssm.edu/lnchub/

Genes (100):
- AGBL5 (AGBL carboxypeptidase 5)
- ALDH1A2 (aldehyde dehydrogenase 1 family member A2)
- ANHX (anomalous homeobox)
- ARMC8 (armadillo repeat containing 8)
- BEND3 (BEN domain containing 3)
- C1orf232 (chromosome 1 open reading frame 230)
- C1QTNF4 (C1q and TNF related 4)
- CBX2 (chromobox 2)
- CCIN (calicin)
- CD33 (CD33 molecule)
- CLDN6 (claudin 6)
- CLDN9 (claudin 9)
- CSF3R (colony stimulating factor 3 receptor)
- CT47B1 (cancer/testis antigen family 47 member B1)
- DAZL (deleted in azoospermia like)
- DCAF4L1 (DDB1 and CUL4 associated factor 4 like 1)
- DCP1B (decapping mRNA 1B)
- DMRT1 (doublesex and mab-3 related transcription factor 1)
- EZHIP (EZH inhibitory protein)
- FAM171A2 (family with sequence similarity 171 member A2)
- FAM90A1 (family with sequence similarity 90 member A1)
- FBN3 (fibrillin 3)
- FBRSL1 (fibrosin like 1)
- FOXO6 (forkhead box O6)
- FZD2 (frizzled class receptor 2)
- GAGE1 (G antigen 1)
- GAGE10 (G antigen 10)
- GAGE12B (G antigen 12B)
- GAGE12C (G antigen 12C)
- GAGE12D (G antigen 12D)
- GAGE12E (G antigen 12E)
- GAGE12F (G antigen 12F)
- GAGE12G (G antigen 12G)
- GAGE12H (G antigen 12H)
- GAGE12J (G antigen 12J)
- GAGE13 (G antigen 13)
- GAGE2A (G antigen 2A)
- GAGE2E (G antigen 2E)
- HELT (helt bHLH transcription factor)
- HSF5 (heat shock transcription factor 5)
- IGF2BP2 (insulin like growth factor 2 mRNA binding protein 2)
- IGLON5 (IgLON family member 5)
- IQCF5 (IQ motif containing F5)
- KLRF1 (killer cell lectin like receptor F1)
- KLRG1 (killer cell lectin like receptor G1)
- LDB1 (LIM domain binding 1)
- LHX1 (LIM homeobox 1)
- LRFN1 (leucine rich repeat and fibronectin type III domain containing 1)
- LRRC38 (leucine rich repeat containing 38)
- LRRTM1 (leucine rich repeat transmembrane neuronal 1)
- LYRM4 (LYR motif containing 4)
- MAGEB1 (MAGE family member B1)
- MAGEB2 (MAGE family member B2)
- MN1 (MN1 proto-oncogene, transcriptional regulator)
- MS4A13 (membrane spanning 4-domains A13)
- OR1L6 (olfactory receptor family 1 subfamily L member 6)
- OR2G2 (olfactory receptor family 2 subfamily G member 2)
- OR52H1 (olfactory receptor family 52 subfamily H member 1)
- PAGE5 (PAGE family member 5)
- PANX3 (pannexin 3)
- PASD1 (PAS domain containing repressor 1)
- PBX2 (PBX homeobox 2)
- POLE (DNA polymerase epsilon, catalytic subunit)
- PRAM1 (PML-RARA regulated adaptor molecule 1)
- PRG2 (proteoglycan 2, pro eosinophil major basic protein)
- PTGER4 (prostaglandin E receptor 4)
- PTH2R (parathyroid hormone 2 receptor)
- PTRHD1 (peptidyl-tRNA hydrolase domain containing 1)
- RASGRP4 (RAS guanyl releasing protein 4)
- RBMXL2 (RBMX like 2)
- RBMXL3 (RBMX like 3)
- RNF2 (ring finger protein 2)
- RPL37A (ribosomal protein L37a)
- S100Z (S100 calcium binding protein Z)
- SCML2 (Scm polycomb group protein like 2)
- SOX12 (SRY-box transcription factor 12)
- SVBP (small vasohibin binding protein)
- SYNGAP1 (synaptic Ras GTPase activating protein 1)
- TGIF2 (TGFB induced factor homeobox 2)
- TMEM269 (transmembrane protein 269)
- TSPAN32 (tetraspanin 32)
- UMODL1 (uromodulin like 1)
- VCX (variable charge X-linked)
- VCX3A (variable charge X-linked 3A)
- VCX3B (variable charge X-linked 3B)
- VPREB1 (V-set pre-B cell surrogate light chain 1)
- VSTM1 (V-set and transmembrane domain containing 1)
- WNT6 (Wnt family member 6)
- ZBTB39 (zinc finger and BTB domain containing 39)
- ZCCHC3 (zinc finger CCHC-type containing 3)
- ZMYM3 (zinc finger MYM-type containing 3)
- ZNF138 (zinc finger protein 138)
- ZNF384 (zinc finger protein 384)
- ZNF467 (zinc finger protein 467)
- ZNF496 (zinc finger protein 496)
- ZNF569 (zinc finger protein 569)
- ZNF691 (zinc finger protein 691)
- ZNF738 (zinc finger protein 738)
- ZNF829 (zinc finger protein 829)
- ZNF85 (zinc finger protein 85)
